# Refraction, Ocular

Organism: Homo sapiens
Source: Enrichr library PhenGenI Association 2021
Set type: genes mapped to variants associated with a trait
Resource: https://www.ncbi.nlm.nih.gov/gap/phegeni

Genes (37):
- BICC1 (BicC family RNA binding protein 1)
- BLOC1S1-RDH5 (BLOC1S1-RDH5 readthrough)
- BMP2 (bone morphogenetic protein 2)
- BMP3 (bone morphogenetic protein 3)
- C14orf39 (chromosome 14 open reading frame 39)
- CACNA1D (calcium voltage-gated channel subunit alpha1 D)
- CALM2P1 (calmodulin 2 pseudogene 1)
- CASC17 (cancer susceptibility 17)
- CFAP299 (cilia and flagella associated protein 299)
- CHRNG (cholinergic receptor nicotinic gamma subunit)
- CNDP2 (carnosine dipeptidase 2)
- ECEL1 (endothelin converting enzyme like 1)
- GJD2 (gap junction protein delta 2)
- GRIA4 (glutamate ionotropic receptor AMPA type subunit 4)
- KCNQ5 (potassium voltage-gated channel subfamily Q member 5)
- LAMA2 (laminin subunit alpha 2)
- MIR1233-2 (microRNA 1233-2)
- MIR184 (microRNA 184)
- MIR8062 (microRNA 8062)
- MYO1D (myosin ID)
- NIP7P1 (NIP7 pseudogene 1)
- OR7E94P (olfactory receptor family 7 subfamily E member 94 pseudogene)
- PCAT4 (prostate cancer associated transcript 4)
- PCCA (propionyl-CoA carboxylase subunit alpha)
- PRSS56 (serine protease 56)
- PTPRR (protein tyrosine phosphatase receptor type R)
- RASGRF1 (Ras protein specific guanine nucleotide releasing factor 1)
- RBFOX1 (RNA binding fox-1 homolog 1)
- RDH5 (retinol dehydrogenase 5)
- RNA5SP267 (RNA, 5S ribosomal pseudogene 267)
- RORB (RAR related orphan receptor B)
- SHISA6 (shisa family member 6)
- TFAM (transcription factor A, mitochondrial)
- TJP2 (tight junction protein 2)
- TOX (thymocyte selection associated high mobility group box)
- XRCC6P1 (X-ray repair cross complementing 6 pseudogene 1)
- ZMAT4 (zinc finger matrin-type 4)
